CEJ1 binding targets (part 1 of 2)
Arabidopsis thaliana, Plant Cistrome DAP-seq (O'Malley et al. 2016)

Family: AP2EREBP
Product: cooperatively regulated by ethylene and jasmonate 1
GEO sample: GSM1925062
Assay: DAP-seq on PCR-amplified, unmethylated leaf genomic DNA
Peaks: 10775
Target rule: peak summit from 1,000 bp upstream to 200 bp downstream of the gene start

Genes with a peak near their start (3410):
VPS35C, EXPB6, AT5G22320, ERF9, AT5G50423, NDA2, AT3G21460, ATB' GAMMA, AT1G23110, AT2G13960, AT4G37830, AT2G01010, AT4G22290, BIO1, AT4G35030, PLA-I{beta]2, AT5G19025, AT5G42070, AT5G61240, CYP706A1, MPK19, AT2G44060, AT5G38820, AT5G58530, AT1G27640,
PMM, AT2G22345, AT3G19370, MYB56, PSB29, AT5G11650, AT1G16705, PRA1.B2, MAN7, ALAAT2, PSK1, AtkdsA1, MYB80, AT3G29240, PAPS3, SIR, SGR9, CYCP1;1, NAGS1, WRKY58, AT5G11325, CPK4, AT1G75600, MUB5, RR10,
AT3G05570, AT5G19875, GCL1, AT5G58030, GH9B7, KLCR3, CAX2, ASA2, AT5G24155, SIEL, AT4G15840, AT3G57340, AT1G15830, TIM9, AT1G55040, GGPS6, AT2G39650, AT2G04900, MTO1, AT4G07950, AT3G23300, EDA30, AT3G07200, PDE338, AT4G08867,
AT2G02780, AT1G62010, GAUT9, TET12, AT1G31240, AT1G51410, MPK12, AT2G28625, AT5G17460, AT1G34630, AT5G06060, AT1G05950, RPL5B, FBS1, SUVR4, AT3G14880, PIL6, RPL4, RUB3, MPK6, MRLK, AT2G47550, AT3G03100, AT2G24030, DI21,
EMB1895, ATP-PRT2, AT4G38560, AT5G19440, AT1G80380, AT1G13608, AT2G25760, AT4G39690, AT4G18970, NG1, AT5G39580, SPA2, AT5G49110, TOP3A, NAC023, AT2G04090, CRK26, AT2G43630, AT4G18030, AT5G12100, ARR3, AT2G01422, AT5G53720, BSK11, AT4G31760,
AT2G36970, AT1G59690, BIOF, STR16, AT1G21480, AT2G33655, AT3G45880, AT1G27135, AT5G59662, PBC2, TLP-3, AT2G02960, AT3G59890, AT1G08870, AIRP2, AT5G16210, AT2G01480, AT5G06700, THIC, AT5G37220, AT5G03810, KEA4, AT1G11740, AT1G36675, PMZ,
AT1G75860, ATAF1, RABH1a, AT3G03500, Hop2, AT4G25300, EDA3, VAB1, AT2G37585, AT5G47660, AT3G03890, AT2G43210, EMB3143, PELPK2, AT2G44220, AT5G20050, YUC7, NAC027, AT1G25370, AT3G29644, AT3G51270, AT3G62907, AT2G16595, AT2G28600, AT3G02740,
AT3G14390, AT5G52410, AT2G19310, COR47, AT3G07090, cwINV4, AT3G58270, P58IPK, AT1G11125, AT3G07340, AT3G07480, AT1G61890, EMB2771, MCM4, CAM4, AT1G23201, AT1G03350, AT3G44280, PRA1.E, GLDH, AT5G60680, AT5G10120, AT3G49650, AT1G76020, AT2G32850,
B73, AT1G80930, AT5G15060, GIP1, CDC48C, AT5G42120, FT, PHB4, AT2G46120, AT3G60805, VSR5, AT5G45920, AT4G18280, AT5G13560, CYP718, PUR5, ABCB9, ARP6, AT3G25577, AT5G61400, AT1G22830, AT5G37290, ATB BETA, AMT1;3, PRHA,
AT1G05770, AT5G58740, AT3G56270, AT1G45688, AT1G71940, AT1G49280, AT3G13760, AT1G72080, AT5G11240, ALMT9, AT2G02730, AT1G71950, PHT4;3, AT3G12345, AT2G37020, AT2G47850, AT5G25640, SDG20, AT2G45161, AT1G12390, AT4G37895, AT1G02710, PMT6, TAF11b, PAP25,
USP, AT4G31130, AT5G47380, AT1G63535, AT4G33960, RAP2.6, ASHR2, RUS2, AT1G75090, AT2G22241, AT5G49920, AT3G55680, AT5G56040, AT2G25625, IQD3, AT4G26040, AT2G03310, ATG8F, AT1G48690, AT1G23560, AT1G31490, MPK20, RAD23B, AT3G24600, FBH4,
AT3G18680, PRF5, AT5G02960, AT3G43623, AT5G47290, AT4G01410, AT1G44414, MUR3, AT1G53340, AT5G01150, AT1G04560, AT3G11285, AT5G19480, RABA1f, EMB2247, LEA4-5, PRP1, GolS3, SRF4, AT1G64490, GLR2.2, AT3G25840, AT4G36268, AT2G42290, cdc2cAt,
AT5G52550, TPR2, AT2G20780, NUDT8, AT3G49950, CDPK1, AT5G03100, AT2G01680, AT5G16010, AT1G22200, AT3G18880, MKK7, TTN5, AT5G05310, AT3G50925, RABA2b, WAVH2, MUM4, GSTT2, AT5G05130, AT1G61575, AT1G51370, TRZ1, GC4, AT3G61827,
AT4G32390, AT3G56470, AGL24, MIR172b, CDT1, PDIL5-4, AT3G28193, MYB102, PAB6, AT4G34220, SRF8, AT4G19890, AT1G75870, AT3G44950, NOA1, HOL2, GDI, AT3G15180, AT2G20360, FAF1, AT4G22758, AT4G23840, AT3G19200, AT1G04930, AT4G02555,
AT3G32160, AT2G45730, AT1G71280, MIR866, AT1G67360, AT3G61010, AT3G06145, AT3G25573, AT5G35870, AT1G64100, AT5G65100, AT5G39020, AT1G80133, AT2G27630, SHN2, HAL3A, RIBA2, AT1G36070, AT4G02310, AT5G52130, AT5G64480, AT1G05120, SDH7, MT2A, SCL8,
ABCI16, AT5G40310, AT1G56660, AT5G60460, AT5G25750, AT4G01700, AT1G56540, AT3G60650, ABCG31, AT5G08090, CYP76C2, emb2444, NET4A, CPB, NEK1, AT1G78560, AT5G23520, GH9A1, AT3G53650, MKK5, AT2G01790, AT1G07310, AT5G03990, AT3G15780, HSFA9,
AT1G61770, AT5G12240, LEA14, AMK2, AT4G24440, MAGO, AT2G33780, AT4G19430, VPS20.2, AT4G36390, AT3G24060, ZFN2, IAA19, GSTU6, AT3G22510, AT5G22070, GTE7, AT2G22900, AT1G15860, APC3, AT4G08555, AT1G73320, AT5G17070, AT4G25290, ELC,
SUMO2, AT1G52630, HCF107, AT5G26260, AFH1, AT4G21140, AT1G77992, AT4G24170, MSL3, AT3G44620, AT5G65205, AT2G26690, AT2G45930, CEN2, AT1G22610, AT1G29270, AGP23, AT1G53060, AT2G47960, KEA2, AAP8, AT5G52840, AGL71, AT3G21781, AT4G08280,
AT3G17130, TAF13, AT5G40070, PGR5, AT1G34095, AT5G01280, AT4G13990, KRP2, AT1G02305, TOC1, AT3G25400, AT5G15500, AT2G45434, LCR72, PI-4KBETA2, AT5G20580, AT1G23750, AT1G78910, OTP43, AT4G29000, AT3G19520, AT5G21100, MIR163, AT4G29390, SVL4,
AT3G29800, CYCB2;4, AT2G41040, CIB1, AT4G30570, AT2G40200, AT1G23160, PRA1.B4, AT1G70750, AT2G35615, AT3G61560, AT1G13350, MSH6, HPR3, AT1G21770, COP9, AT5G63100, AT4G29630, AT1G68770, NAC086, AT1G69080, AT4G11040, SPL12, PP2-A1, PUB18,
AT4G34265, AT1G29030, AT1G54670, AT1G16489, AT4G12290, YY1, Lhca6, AT5G05120, AT2G32350, UNE9, AT5G26890, AT1G30260, TT5, AT2G33300, CESA1, YUC8, SD1-29, NBP35, bHLH39, ELF4-L1, PFK5, MIZ1, AT3G42180, AT3G01572, AT5G40500,
PAP21, AT4G20190, AT4G26540, AT2G34970, SLY1, NFXL2, PYL7, AT1G77420, AT3G10440, AT1G52680, IDD1, ROS3, AT1G20880, AT1G36640, AT5G27980, AT4G03460, AT3G11930, ATL43, AT4G00160, AT1G11540, SAUR26, MYB25, DABB1, AT1G54420, AT5G06750,
CRR3, AT3G15395, AT3G03405, PDV1, XBAT33, AT2G21180, HB26, GOS12, PAR1, AT3G48450, AT5G57100, AT5G63820, TBL2, AT2G01580, AT5G13030, AT1G29790, AT1G03022, AKR4C10, AT4G16490, AT1G24130, GAD2, AT1G79290, AT2G10602, PUP14, AT2G21187,
AT4G00870, AT5G02650, AT5G66810, AT3G49350, AT5G42320, AT4G35820, AT2G37195, AT4G33666, AT1G11550, HXK2, AT2G47710, SCAR2, AT5G23027, AT3G23770, AKR2, AT3G24542, AT1G11850, AT3G60410, FTRA1, AT1G53010, AT3G15710, AT1G33260, AT5G56730, NPX1, AT5G23360,
CCD1, IMPA-2, AT4G18950, AT2G38690, PEPKR2, AT4G28990, AT5G49555, AT3G03870, AT1G13930, TBL16, AT5G27460, CDKB1;2, AT1G29290, AT1G07020, AT1G13820, AT4G19830, QUA1, HEMD, ATPD, CYP71B10, AT5G58005, AT3G04160, PUB45, AT5G40690, AT1G73650,
VHA-A3, AT2G34810, ELF4-L2, AT3G27610, AT3G06320, AT2G46190, MES4, TAF11, AT4G29620, RAD9, AT3G11890, AT3G24640, LEA, AT3G43280, AT4G30825, SDR5, AT1G36095, AT5G49800, AT4G11745, AT3G48460, AT3G55940, AT5G24640, AT1G67910, AT1G60900, AT3G22070,
ECR1, MIR169n, AT4G12820, ENO1, AT3G01620, RSW3, AT1G68270, ZF3, AT2G16019, AT5G37440, AFP2, AT5G28500, AT5G14450, AT4G02820, ATCHR12, ROPGEF11, CYP94D2, AT5G03837, FAR5, PK1, AT5G39365, MHX, AT4G29640, PGL34, AT4G01270,
AT5G17360, PRX52, AT3G44704, AT1G18486, NRPB3, NCED6, AT5G37130, AT1G30800, AT3G60070, GALS1, AT1G11572, NUDT17, ADT1, AT1G77880, GSTU4, AT1G48160, MAMI, AT4G22165, HSF1, AT1G15140, SOS5, AT4G32870, AT3G60270, ARIA, RABA1b,
AT4G10330, AT1G01760, AT5G47550, AT1G50980, AT5G47300, AT1G55220, AT2G17930, AT2G15960, AT5G35810, 4CL8, FOLT1, IQD25, ETFBETA, AT1G14590, AT4G13440, GB2, AT5G01881, EXPA12, SPPL5, AT4G14260, ATTPPA, AT1G33265, RTFL1, SLK1, VDAC5,
AT2G31005, AT1G80630, AT4G36090, PHS1, LCR31, AT1G44085, AT3G61320, AP4.3A, ASL9, AT4G23420, TERT, AT4G39345, AT3G61080, AT1G19530, LTO1, AT3G41979, AT4G36052, AT4G17718, AT3G07115, ABCI19, CLH2, AT2G26050, AT1G71430, FBW2, ECS1,
MPK4, AT1G44920, UBL5, AT5G59840, AT1G53080, AT3G02120, UGT88A1, RAP2.10, AT2G05645, AT3G20430, AT1G26640, AT2G07750, ATG8E, AT4G31460, LAG13, BGLU7, SGT1B, AT3G53370, AT1G71500, TRS120, FATB, GLP10, AT4G31620, AT3G24080, BT3,
AT3G14480, PWD, TPR7, NF-YA10, DHAR1, AT2G37780, AT5G28442, AT2G33847, AT3G45740, ROL5, AT2G38365, GA20OX3, AT3G45040, HMT-1, AT1G45160, PREP2, AT2G20784, SCL28, AT1G03730, PPC4, AT3G56740, AT4G24790, AT1G47390, AT3G50850, AT3G27340,
AT5G65300, GLCAK, AT1G74240, TPS11, scpl50, XIB, TBL19, AT3G28216, AT5G58450, AT4G33945, AT4G29560, AT3G03852, AT4G25550, AT5G03980, PME44, AT3G26950, AT3G02250, AT1G33250, PEX13, AT5G11580, BPM1, AT3G53980, AT1G28680, AT3G26130, IP5PII,
AT5G40620, AT2G33260, CSD2, AT5G65620, AT5G20160, AT5G45950, CYP86A8, AT5G47440, AT4G39820, AT5G15300, ZFP8, NUDX1, MIND, BAG5, AT2G05590, AT4G24231, NTMC2T5.1, ABCE2, AT3G28330, SCAMP5, LRL3, TMN7, PUB22, AT2G21237, CYP83A1,
AGL93, AT5G55360, RLK, LOI1, AT2G38600, AT5G62580, AT1G37162, PAP15, AT2G06420, AT5G06930, AT2G14070, AT4G26095, AT1G05780, AT1G01770, ALC, AT2G28130, AT5G35830, AT3G18282, ERD10, TOM3, BARD1, AT4G34412, GIK, FLA18, RHA3A,
AT1G32290, AT4G03811, AT3G15670, AT1G06750, AT3G27870, PP2-B6, AT2G16960, GC1, TBL41, AT4G19191, DEAR3, AT5G01200, AT4G34090, FAP3, GulLO1, RSR4, AT4G10140, AT5G06570, AT1G76728, AT3G22620, AT3G13840, AT3G06770, SCAMP2, CSTF77, AT5G39630,
AT1G49150, ATCHX8, AT5G24000, PMAT1, AT5G60990, AT1G22730, AT3G27130, UBP17, AT1G62330, NIR1, AT1G80290, PEP7, XXT5, AHG1, AT3G47490, AT4G03610, AT5G61620, LSU3, GSTU10, NAC069, GAUT3, FRS2, PERK14, ABCI15, AT2G22420,
DEAR2, AT3G09310, SUT2, AT1G12440, FRS9, AT5G43420, AT5G46080, AT2G46535, AT4G33467, AT4G24590, BZO2H1, AGF1, AT3G07290, AT2G47844, ERD7, RGP2, AT1G76380, AT4G15830, TIM17-1, AT3G24840, MIR169m, ABCG21, COB, AT4G06534, AT1G13780,
CDC48B, AT3G62620, VTE5, AT2G28720, AT4G23080, AT3G07350, AT4G01400, AT2G18190, AT1G56080, AT3G41762, AT5G65650, AT5G40790, AT1G71865, AT5G06440, AT5G55508, AT3G50160, AT3G10930, AT1G28650, SEN2, SARA1A, AT1G04910, AT1G04430, AT5G58000, AT3G01630, AT1G03520,
AT5G40540, AT1G52710, AT1G76880, MIR156h, AT5G11810, ETP1, GAPC1, NAP57, bHLH093, AT3G56790, AT5G11720, AT5G47330, PME38, AT1G66760, TIM13, AT5G20060, CXE12, AT4G03298, AT3G47480, AT5G42470, AT3G54190, AT2G42920, Cpn60alpha2, AT1G04360, ChlAKR,
EXPA16, AT3G01360, AT2G35840, PLDALPHA1, CRF8, AT3G42148, AT5G11840, AT1G17350, AT4G36440, AT3G54804, ARLA1C, AT1G14450, AT5G14440, AT3G18310, AT1G15165, AT2G22795, ZFP2, AT2G01021, AT4G20690, TPR3, ARCK1, AT3G58440, CP31B, AT1G17615, WRKY25,
AT3G21790, PIRL8, ATPUP13, HK3, AT1G20280, AT5G13340, SNL4, UGT85A4, AT2G41225, IAA6, AT3G54910, AT1G01810, TUB6, AT4G12825, UVI4, AT1G71410, AT1G62333, AT1G54890, GLR2.3, AT2G17340, IGPD, AT1G61100, MYB97, HB-12, AT5G15660,
LTI78, AT1G53350, RSH4, AT5G52970, AT4G38410, AT1G08165, AT5G49525, AT5G14230, AT4G03295, LCAT3, GATA7, AT1G04945, AT4G03480, SAMBA, CAM5, AT2G16750, AT1G63340, AT5G04267, EML3, ADF6, AT5G03900, AT4G09690, AT2G22280, ACO1, AT5G24165,
AT4G26550, AT3G13740, AT2G40560, AT4G15820, AT1G20270, AT4G00872, AT5G42895, AT5G16100, VHA-A1, AT4G37280, BSK9, AT4G12650, SCO3, AT2G42520, MYB120, EXO70H8, ATSTE24, AT1G70150, AT1G72510, TCP17, ATSBT5.2, EIF3B-2, AT5G35930, AT1G60840, AT5G11850,
AT3G26470, AT4G14090, AT4G39810, AT3G10680, AT1G71290, ATGSTF13, AT4G13720, UGT78D3, AT2G30680, AT3G50682, AT1G59630, AT1G80745, AT1G30250, NAC058, BAM1, AT1G11765, AT2G34224, MSR1, AT5G48710, SDE5, AT2G40770, BGAL3, AT1G09580, MES6, ATI1,
AT3G60647, BAM6, AT1G55160, FAH1, BZIP25, AT4G31441, AT3G04854, AT5G22820, AT5G65860, PYD4, LIP1, AT2G19260, AT1G72720, AT1G73110, AT2G33550, AT1G26160, AT5G41500, AT5G10680, MTHFR1, PHOT2, MEB1, EYE, AT5G59020, AT5G66980, AGD6,
PHT1;7, DBR1, AT1G31720, AT4G28260, FBH1, AT3G60760, AT3G26930, AT2G44700, MEE60, AT4G37700, ARF1, AT5G14011, RACK1C_AT, AT3G05545, POM1, AT4G09649, AT1G72240, AT4G14270, AT5G48020, AT1G10865, AT3G07470, AT3G09870, ICU2, AT1G29530, PHT1;8,
AOC3, AT3G43480, AT5G19940, AT2G04100, AT5G48790, AT2G20465, FDM3, AT2G25530, AT5G18260, CCoAOMT1, AT5G55780, CPNIFS, AT3G57980, AT1G49250, AT3G42150, AGL58, AT1G17150, AT2G18780, 3xHMG-box1, AT2G17556, AT3G60075, AT3G05835, AT3G56590, GSTU23, CYP708A3,
RDUF2, IRT2, AT1G09575, AT2G27480, AT5G63350, AT1G66235, MIR168b, ABCA8, WEE1, CXIP1, NUDX19, AT1G26490, AT5G50500, AUG2, RLP32, LTPG2, ERF11, AT5G53420, AT5G23950, AT5G11230, GH9C1, AT5G54170, AT2G21640, MIR416, AT3G23760,
AT1G72090, AT1G55630, XRCC2, AT2G36090, KOM, AT1G12500, AT4G21580, 2-Cys Prx B, AT4G39952, AT4G22360, AT1G35500, AGD8, AT5G56140, AT5G27470, AT3G17800, DL1C, AT5G17570, AT3G41768, LCR58, bZIP70, AT2G47610, DGAT3, SDG38, AT4G10950, AT3G55430,
CINV1, AT4G19240, AT1G16930, AT5G09976, G6PD5, AT5G18404, TRM21, MYB5, MGT2, CAND1, AT1G10747, AT4G15120, AT5G07960, AT1G70650, AT3G54100, AT3G01319, AT4G09920, AT2G21690, AT5G53710, PYD1, AT5G64710, HCA2, AT1G79190, AT5G01790, PRA1.B1,
AT1G23300, ACA8, GPP1, AT3G52680, AGO10, AT4G11845, AT5G41180, AT1G64890, AT4G23205, AT5G55840, AT1G09794, TPPC, AT4G29090, AT1G23610, AT2G36260, AT3G13910, AT3G24530, AT3G05980, GR-RBP6, AT3G12350, AT1G50040, AT1G51090, CSI1, FRS6, AT2G25200,
AT5G38240, AT2G24513, ARF18, MEF9, AT5G06790, AT1G62730, AT2G25964, ARAD2, AT2G45530, PMEPCRF, AT5G06810, GAMMA-TIP, AT3G01060, AT1G54520, AT4G30240, MAML-4, MCT2, AT3G53170, AT4G32342, ALS3, AT2G41231, PAO5, AT2G34530, AT3G44140, PUT5,
AT4G39580, AT2G39600, AT1G21010, AT2G12900, TUA6, AT4G21740, AT4G23780, AT2G18193, GH3.1, OPS, AT4G22530, AT5G49280, CHR1, AT1G11560, ATXR6, AT3G24517, AT4G33660, SQE6, AT3G55720, AT5G24580, AT4G00560, AT1G60380, GAUT1, AT4G26980, ARF1A1C,
PTP1, AT1G76590, AT3G25805, AT5G17830, AT2G35760, LYK4, cycp3;1, AT1G72170, KIN2, MTO3, AT5G23850, AT4G17180, AT3G49310, PUB43, EMB2788, AT4G21010, AT2G17940, NF-YB11, AT2G40780, EMB3135, AT2G34230, AT3G02640, CKX4, CLC-E, AT4G32160,
AMR1, AT2G14000, AT3G22180, ENODL18, AT3G46050, AT1G56085, ATS9, AT5G49370, AT5G39370, MEE50, AT5G67411, LRS1, ABO5, HVA22K, PAG1, GDI1, AT3G47840, AT5G59670, AT3G09750, SK5, AT4G24550, MIR156d, MOS4, SRO5, AT1G13370,
AT3G26590, AT5G19970, AT3G51390, XIC, AT5G54300, AT5G46730, LKP2, AT1G28685, AT5G37070, AT2G34910, AT1G10690, ACR7, HWI1, AT2G16360, AT2G05812, AT1G62450, AT1G47340, PnsL2, AT1G23970, AT4G38401, PA200, AT1G54260, AT2G32070, LACS9, MGP4,
OEP16-1, AT5G53260, MES3, AT5G37470, CNI1, PRP39, AT4G17350, SIK1, AT4G29440, AT2G25130, AT1G61400, TRP1, AT2G43760, AT3G57540, ABCG7, AT5G55505, AT3G05725, NF-YC7, PIP2;5, AT4G16855, GlcNAc1pUT1, YAO, AT4G20030, WPP1, AT1G76640,
XTH18, NAKR3, AT5G62780, AT4G11876, AT5G41265, AT4G34300, CLE16, AT5G40600, AT1G19160, AT1G77680, AT5G26220, AT1G55625, ICK1, AtIPCS3, AT3G05510, SNRK2.3, AT3G02290, AT5G63370, AT2G21300, AT2G41760, AT1G73602, AT5G38730, AT5G52420, AT1G16020, ATGRIP,
HGPT, AT1G72530, AT5G55220, OMT1, AT1G19310, AT2G43440, TAP38, SAUR27, C4H, AT4G11440, IQD11, AT2G43300, AT2G32190, WAG1, SOX, AT1G06148, PAD3, AT1G05860, AT1G63230, AT4G00040, AT5G13980, ILP1, AT1G75710, AT2G01740, AT3G10350,
LIG6, AT5G67090, AT1G12423, WIP3, AT5G41980, AT3G52285, AT4G13110, AT3G01920, AT5G62330, AT4G16695, AT5G54830, AT5G05300, AT5G38130, AT5G01595, AT1G72175, AT3G24068, AT1G02270, AT4G01310, AT3G61540, AT4G38090, AT1G27990, NDL2, AT5G62660, AT1G06640, AT1G13390,
EXPA14, MSR2, AT1G04985, HSFA3, AT3G01760, AT5G62620, AT3G50650, AT3G04140, GH9B5, UNE2, AT3G50860, AT4G17260, ORP1C, MEK1, AT5G42850, AT5G43410, SEC15A, AT2G39415, AT2G17845, FLA15, AT1G54050, MAT3, AT1G44790, AT3G58210, AT4G39040,
AT2G38870, AT5G45700, PMAT2, AT2G32820, AT1G11820, AT1G14780, AT3G21755, AT5G11770, AT5G13970, AT1G73560, AT5G15581, CYP96A5, AT1G48170, PRP2, AT1G54410, AT3G17640, SHV2, ER, PYR4, CIPK5, PGGT-I, AT1G68360, AT3G58450, AT5G59385, MSI2,
EMB2219, AT3G50140, NodGS, ABCI21, PTR1, ARI8, AT2G21480, OVA9, AT3G56260, CLE40, BGLU8, AT5G54970, AT4G39838, AT3G61310, AT4G19380, ADA2A, AT5G05280, STE1, AT2G47890, AT1G68568, AT3G25640, AT2G22590, AXS2, AT5G52552, AT2G33410,
ENODL16, TBL25, AT1G73020, BCA5, AT1G74390, AT1G75000, AT3G24850, AT4G21926, AT2G45710, AT5G45910, AT1G75670, AT5G38314, AT3G18670, ACS8, AT2G33051, AT1G19400, AT3G02270, AT1G76185, CAK4, AT1G07901, AT5G62290, AT4G33930, SMC5, AT1G01990, ATSK12,
AT1G53542, AT3G14870, AT5G28830, AT1G24330, LGT9, AT1G55365, AT2G01020, AT1G22720, AT2G03565, AT3G61420, AT1G57630, AT2G14255, AT3G01325, TIM50, KT1, AT3G05130, AT1G30870, KUF1, AT1G76800, TOC64-V, BSK7, RLP51, AT2G15950, PORB, AT1G74410,
AT3G50337, AT5G06280, AT5G25752, AT3G19990, AT2G42310, AT2G16890, emb1644, AT3G08890, AT2G05995, AT3G43230, ARSK1, AT5G67455, COPT3, AT5G63690, AT5G59660, CPK15, AT4G18100, AT5G43120, AT2G14660, AT3G19470, AT3G04732, AT5G21222, AT5G66060, bZIP5, AT3G12440,
AT1G53400, AT5G41460, PIP1;4, AT5G04670, AT5G07760, AT2G36140, EXLA2, OXA1, LPA66, AT1G34580, AT3G60730, AT2G18340, OPR1, AT1G58590, AT2G36600, CYP714A2, AT1G12470, AT3G06778, AT3G09980, AT5G22490, AT4G13550, AT2G21130, AT1G04684, AT3G44010, FAF2,
AT2G23120, AT2G03270, AT1G71760, AT2G13660, AT5G54145, AT1G22065, AT3G21215, AT3G52072, AT5G09560, AT3G04350, AT3G01810, EMB175, AT4G18500, TRX3, MLO5, PUB9, IQD20, AT3G11165, AT5G54210, AT4G08330, AT4G24830, TLP2, AT3G20390, PFK2, AT5G41350
